Organism: Homo sapiens
Source: Harmonizome dataset Pathway Commons Protein-Protein Interactions
Set type: interacting protein
Association: protein-protein associations from low-throughput or high-throughput protein-protein interaction data
Measurement: association by data aggregation

Genes (28):
CDKL5 FBXO25 GUCA1A GUCA1B GUCA1C GUCY1A1 GUCY1A2 GUCY1B1 GUCY1B2 GUCY2D GUCY2F HSP90AA1 HSP90AB1 IRAG1 ITPR1 KCNMA1 KCNMB1 KCNMB2 KCNMB3 KCNMB4 LASP1 MYLK NEDD4 NOS3 PKM
PLCB3 PTS SPR

Set: PRKG2
protein kinase, cGMP-dependent, type II. This gene encodes a protein that belongs to the serine/threonine protein kinase family of proteins. The encoded protein plays a role in the regulation of fluid balance in the intestine. A similar protein in mouse is thought to regulate differentiation and proliferation of cells in the colon. Alternate splicing results in multiple transcript variants. [provided by RefSeq, Sep 2013] (NCBI Entrez Gene Database, 5593)
Link: http://www.ncbi.nlm.nih.gov/gene/5593
